# proadhesive

Organism: Homo sapiens
Source: Harmonizome dataset GeneRIF Biological Term Annotations
Set type: biological term
Association: gene-biological term associations from literature-supported statements describing functions of genes
Measurement: association by literature curation

Genes (10):
- CCR2 (C-C motif chemokine receptor 2)
- CXCL12 (C-X-C motif chemokine ligand 12)
- EPHB4 (EPH receptor B4)
- HGF (hepatocyte growth factor)
- HPSE (heparanase)
- IGF1 (insulin like growth factor 1)
- ITGB1 (integrin subunit beta 1)
- NAPA (NSF attachment protein alpha)
- PPARG (peroxisome proliferator activated receptor gamma)
- TLR2 (toll like receptor 2)
